# PMC8686545-13046 2021 2210 MOESM4 ESM.xlsx-Overlap EMT-NEK2 sensitive-Unnamed 4 NEK2

Organism: Homo sapiens
Source: Enrichr library Rummagene kinases
Set type: gene sets mined from supplementary tables of open-access papers
Resource: https://rummagene.com/

Genes (78):
- SNX14 (sorting nexin 14)
- MINK1 (misshapen like kinase 1)
- EXOC7 (exocyst complex component 7)
- SLK (STE20 like kinase)
- LRRFIP2 (LRR binding FLII interacting protein 2)
- MBNL1 (muscleblind like splicing regulator 1)
- ENAH (ENAH actin regulator)
- USO1 (USO1 vesicle transport factor)
- FAT1 (FAT atypical cadherin 1)
- ST7 (suppression of tumorigenicity 7)
- PCYT2 (phosphate cytidylyltransferase 2, ethanolamine)
- HPS4 (HPS4 biogenesis of lysosomal organelles complex 3 subunit 2)
- NFYA (nuclear transcription factor Y subunit alpha)
- MYOF (myoferlin)
- FNIP1 (folliculin interacting protein 1)
- DLG1 (discs large MAGUK scaffold protein 1)
- LAS1L (LAS1 like ribosome biogenesis factor)
- NHSL1 (NHS like 1)
- GSE1 (Gse1 coiled-coil protein)
- NBEAL2 (neurobeachin like 2)
- KIF13A (kinesin family member 13A)
- SLMAP (sarcolemma associated protein)
- MADD (MAP kinase activating death domain)
- CTNND1 (catenin delta 1)
- LSM14B (LSM family member 14B)
- TBC1D23 (TBC1 domain family member 23)
- SPTAN1 (spectrin alpha, non-erythrocytic 1)
- CA12 (carbonic anhydrase 12)
- ABI1 (abl interactor 1)
- RAI14 (retinoic acid induced 14)
- SEC31A (SEC31 homolog A, COPII component)
- ARFGAP2 (ARF GTPase activating protein 2)
- MAP3K7 (mitogen-activated protein kinase kinase kinase 7)
- STX2 (syntaxin 2)
- MLPH (melanophilin)
- ATP5F1C (ATP synthase F1 subunit gamma)
- FGFR1 (fibroblast growth factor receptor 1)
- ARHGAP17 (Rho GTPase activating protein 17)
- EVI5L (ecotropic viral integration site 5 like)
- HYCC1 (hyccin PI4KA lipid kinase complex subunit 1)
- ADD3 (adducin 3)
- EXOC1 (exocyst complex component 1)
- YAP1 (Yes1 associated transcriptional regulator)
- CSNK1G3 (casein kinase 1 gamma 3)
- ESYT2 (extended synaptotagmin 2)
- CCDC57 (coiled-coil domain containing 57)
- APLP2 (amyloid beta precursor like protein 2)
- PPP3CB (protein phosphatase 3 catalytic subunit beta)
- NUMA1 (nuclear mitotic apparatus protein 1)
- TPM1 (tropomyosin 1)
- SULF2 (sulfatase 2)
- FGFR1OP2 (FGFR1 oncogene partner 2)
- CD46 (CD46 molecule)
- NUMB (NUMB endocytic adaptor protein)
- CD99L2 (CD99 molecule like 2)
- USP8 (ubiquitin specific peptidase 8)
- PLEKHA1 (pleckstrin homology domain containing A1)
- RALGPS2 (Ral GEF with PH domain and SH3 binding motif 2)
- TCF7L2 (transcription factor 7 like 2)
- SMARCC2 (SWI/SNF related BAF chromatin remodeling complex subunit C2)
- PBRM1 (polybromo 1)
- ROBO1 (roundabout guidance receptor 1)
- FLNB (filamin B)
- PDGFA (platelet derived growth factor subunit A)
- CLSTN1 (calsyntenin 1)
- MPRIP (myosin phosphatase Rho interacting protein)
- PLOD2 (procollagen-lysine,2-oxoglutarate 5-dioxygenase 2)
- TTC7A (tetratricopeptide repeat domain 7A)
- CAST (calpastatin)
- NFIB (nuclear factor I B)
- WDFY3 (WD repeat and FYVE domain containing 3)
- PHLDB1 (pleckstrin homology like domain family B member 1)
- LRRC14 (leucine rich repeat containing 14)
- RAB11FIP3 (RAB11 family interacting protein 3)
- NEDD4L (NEDD4 like E3 ubiquitin protein ligase)
- ZDHHC7 (zDHHC palmitoyltransferase 7)
- SPAG9 (sperm associated antigen 9)
- TSC2 (TSC complex subunit 2)

Study: PMC8686545
